# positive regulation of regulated secretory pathway

Organism: Canis lupus familiaris
Source: Gene Ontology annotations
Aspect: biological process
Evidence codes: IEA electronic annotation

Any process that activates or increases the frequency, rate or extent of regulated secretory pathway.

Genes annotated directly (2):
- RAB3A (RAB3A, member RAS oncogene family): involved in, IEA
- RAB27A (RAB27A, member RAS oncogene family): involved in, IEA

Further genes annotated to more specific terms (17):
- STX4 (syntaxin 4)
- RPH3A (rabphilin 3A)
- LAMP1 (lysosomal associated membrane protein 1)
- SCAMP5 (secretory carrier membrane protein 5)
- ZP3 (zona pellucida glycoprotein 3)
- F2RL1 (F2R like trypsin receptor 1)
- FGR (FGR proto-oncogene, Src family tyrosine kinase)
- ADORA3 (adenosine A3 receptor)
- CD177 (CD177 molecule)
- DOC2B (double C2 domain beta)
- SNX4 (sorting nexin 4)
- A0A8I3NAH0
- ITGAM (integrin subunit alpha M)
- PLA2G3 (phospholipase A2 group III)
- NLGN1 (neuroligin 1)
- SPHK2 (sphingosine kinase 2)
- CACNA1I (calcium voltage-gated channel subunit alpha1 I)

Identifier: GO:1903307
Synonyms: up regulation of regulated secretory pathway; up-regulation of regulated secretory pathway; upregulation of regulated secretory pathway
Parent terms: is a positive regulation of exocytosis; is a regulation of regulated secretory pathway
Regulates: positively regulates regulated exocytosis
Child terms with annotated genes: positive regulation of leukocyte degranulation (10); positive regulation of calcium ion-dependent exocytosis (6); positive regulation of synaptic vesicle exocytosis (1)
